Organism: Homo sapiens
Source: Enrichr library HuBMAP ASCTplusB augmented 2022
Set type: marker genes of a cell type
Resource: https://hubmapconsortium.github.io/ccf-asct-reporter/

Genes (108):
- PITPNC1 (phosphatidylinositol transfer protein cytoplasmic 1)
- EFNA1 (ephrin A1)
- PLCH1 (phospholipase C eta 1)
- PCSK4 (proprotein convertase subtilisin/kexin type 4)
- GCHFR (GTP cyclohydrolase I feedback regulator)
- SOX4 (SRY-box transcription factor 4)
- NELL2 (neural EGFL like 2)
- SYTL2 (synaptotagmin like 2)
- HCST (hematopoietic cell signal transducer)
- SIRPG (signal regulatory protein gamma)
- SPN (sialophorin)
- CD244 (CD244 molecule)
- SCML2 (Scm polycomb group protein like 2)
- SYNJ1 (synaptojanin 1)
- ZNF683 (zinc finger protein 683)
- ZAP70 (zeta chain of T cell receptor associated protein kinase 70)
- GFI1 (growth factor independent 1 transcriptional repressor)
- PRF1 (perforin 1)
- CD300A (CD300a molecule)
- UBASH3A (ubiquitin associated and SH3 domain containing A)
- BDH2 (3-hydroxybutyrate dehydrogenase 2)
- PLCG1 (phospholipase C gamma 1)
- CD2AP (CD2 associated protein)
- CEP57 (centrosomal protein 57)
- SLTM (SAFB like transcription modulator)
- MME (membrane metalloendopeptidase)
- TESPA1 (thymocyte expressed, positive selection associated 1)
- PDS5B (PDS5 cohesin associated factor B)
- RTN4R (reticulon 4 receptor)
- LIME1 (Lck interacting transmembrane adaptor 1)
- NUCB2 (nucleobindin 2)
- TRDC (T cell receptor delta constant)
- NREP (neuronal regeneration related protein)
- TRGC1 (T cell receptor gamma constant 1)
- LCK (LCK proto-oncogene, Src family tyrosine kinase)
- TRIM9 (tripartite motif containing 9)
- METAP1 (methionyl aminopeptidase 1)
- R3HDM1 (R3H domain containing 1)
- PHF20L1 (PHD finger protein 20 like 1)
- RHPN1 (rhophilin Rho GTPase binding protein 1)
- PBRM1 (polybromo 1)
- GRAP2 (GRB2 related adaptor protein 2)
- CD3G (CD3 gamma subunit of T-cell receptor complex)
- RAB9B (RAB9B, member RAS oncogene family)
- PSIP1 (PC4 and SRSF1 interacting protein 1)
- PAFAH2 (platelet activating factor acetylhydrolase 2)
- VPS26B (VPS26 retromer complex component B)
- CTSW (cathepsin W)
- CD3D (CD3 delta subunit of T-cell receptor complex)
- CLDN1 (claudin 1)
- TMIGD2 (transmembrane and immunoglobulin domain containing 2)
- STING1 (stimulator of interferon response cGAMP interactor 1)
- SH2D2A (SH2 domain containing 2A)
- SYCE1L (synaptonemal complex central element protein 1 like)
- RGS10 (regulator of G protein signaling 10)
- TRGC2 (T cell receptor gamma constant 2)
- PECAM1 (platelet and endothelial cell adhesion molecule 1)
- SPNS3 (SPNS lysolipid transporter 3, sphingosine-1-phosphate (putative))
- AIF1 (allograft inflammatory factor 1)
- LAYN (layilin)
- GIMAP7 (GTPase, IMAP family member 7)
- TMEM71 (transmembrane protein 71)
- PDE9A (phosphodiesterase 9A)
- RTP4 (receptor transporter protein 4)
- WDR48 (WD repeat domain 48)
- IKZF2 (IKAROS family zinc finger 2)
- SMIM24 (small integral membrane protein 24)
- OCIAD2 (OCIA domain containing 2)
- MAP10 (microtubule associated protein 10)
- SMC4 (structural maintenance of chromosomes 4)
- CAMK4 (calcium/calmodulin dependent protein kinase IV)
- SELPLG (selectin P ligand)
- TSKS (testis specific serine kinase substrate)
- NAP1L3 (nucleosome assembly protein 1 like 3)
- NAA16 (N-alpha-acetyltransferase 16, NatA auxiliary subunit)
- STAG2 (STAG2 cohesin complex component)
- TRAT1 (T cell receptor associated transmembrane adaptor 1)
- LRRN1 (leucine rich repeat neuronal 1)
- RANBP6 (RAN binding protein 6)
- ADD3 (adducin 3)
- HENMT1 (HEN methyltransferase 1)
- ZNF711 (ZFX family zinc finger ZNF711)
- JAML (junction adhesion molecule like)
- TMSB15B (thymosin beta 15B)
- MAL (mal, T cell differentiation protein (MAL blood group))
- CDCA7 (cell division cycle associated 7)
- ABRACL (ABRA C-terminal like)
- HP1BP3 (heterochromatin protein 1 binding protein 3)
- ABCD3 (ATP binding cassette subfamily D member 3)
- H2AZ2 (H2A.Z variant histone 2)
- SLA2 (Src like adaptor 2)
- CD7 (CD7 molecule)
- RTP5 (receptor transporter protein 5 (putative))
- MAGEH1 (MAGE family member H1)
- ICOS (inducible T cell costimulator)
- CMTM3 (CKLF like MARVEL transmembrane domain containing 3)
- CD2 (CD2 molecule)
- CNPY4 (canopy FGF signaling regulator 4)
- KRT73 (keratin 73)
- HRH2 (histamine receptor H2)
- PRKCH (protein kinase C eta)
- ACTN1 (actinin alpha 1)
- LMNB1 (lamin B1)
- SMC3 (structural maintenance of chromosomes 3)
- CCR12P (C-C motif chemokine receptor 12, pseudogene)
- PLAAT4 (phospholipase A and acyltransferase 4)
- EPDR1 (ependymin related 1)
- HASPIN (histone H3 associated protein kinase)

Gene list: CD8aa(II) thymocyte - Thoracic Thymus
